# ZFP2 (ZFP2 zinc finger protein)

Organism: Homo sapiens
Source: ChEA3 tissue library, upper GI
Content: genes co-expressed with the factor in samples of this tissue

Co-expressed genes (300):
RPL23AP19, CTD-2514C3.1, RP11-766F14.2, RP3-432I18.1, RP3-477M7.5, RP11-7F18.1, AP000857.2, HDAC2, RP11-160H12.3, RPL26P31, RP11-432M8.18, NIFKP1, OR7E129P, WEE1, SETP17, RP3-425C14.6, ACTL6B, RP11-364B14.3, RP6-159A1.2, ANKRD26P3, RP11-313M3.1, LAMC3, CATSPERQ, SLC10A4, RPS2P1,
DDX18P1, GAPDHP64, KCNA3, ZSWIM5, HNRNPCP6, OR7E121P, TTC9B, DCAF12L2, RP11-366L18.1, NKIRAS1, PRTG, RPL21P10, RP5-1022E24.6, SNRPGP15, RPL7P10, RPL7P11, RP6-218J18.2, PCDHA12, RP11-163O19.16, HOXA3, KCNS2, TSPY5P, RP11-109P14.8, RP11-133K1.1, TCEAL7,
MUC12, RPL30P15, TMEM210, RP11-178C3.6, PNMA1, RPS6KC1, RILP, SYT1, ZNF749, GNG3, PCDHGA5, C14orf39, UQCC6, IGHVII-44-3, XKR4, IAPP, RP11-571F15.2, PRH1-PRR4, PARD6A, ALG1L13P, FZD10, RP11-254A17.1, UBE3AP2, UTP14A, MPP3,
SCNN1D, AIMP1, ZNF547, COA6, NTM, GAD1, PRRX1, MTCYBP4, DLGAP3, CNOT7P2, LA16C-3G11.7, CLEC18B, SUCLA2P1, SCRT2, KCNQ5, NTS, NPM1P18, TEKT2, RP11-482L11.1, RP1-27O5.3, SDCBPP2, RP11-328J14.2, TMSB10, C3P1, RPL12P30,
C8A, TXNDC2, BRS3, PACRGL, LGALS14, HSD17B3, RP11-269G24.8, ZDHHC11B, CHRNA7, RP11-442P12.2, RP11-2H8.4, RP11-715L17.1, FEZF1, RP11-324F21.1, DIO3, PHF8, CFAP20, DIRAS2, ANKRD53, ARL6IP1P2, EIF4EP5, ANP32BP3, RIMS3, RP1-152L7.8, RP11-149F8.3,
RP5-1092L12.2, RP11-356O24.1, CLGN, FOXL1, GVQW1, CALB1, CTC-325H20.7, LARP1BP1, NMNAT2, RP11-548K12.1, MLLT11, RHOXF2, RP4-673D20.3, RNF20, MLC1, TCN2, AACSP1, RP11-618M23.1, RBFOX2, TXNL4B, RP11-616L12.4, DIABLO, GABARAP, CTD-2262B20.1, MACIR,
RP13-461N9.2, SUMO2, ATP6V1G2-DDX39B, HOXD3, CLCN3, FAM187A, FAM163A, EIF4A1P13, BPIFB5P, CST12P, SMPD4P2, RP11-30P6.1, TMEM192, RP4-673D20.6, HSP90AB6P, FANCE, PPP1R3G, IBSP, KRTAP24-1, WNT7A, TRBC2, CXXC4, PRDM14, B3GNT4, DLL3,
NEXMIF, ATG12, PXMP2, RP11-220D10.1, ZNF345, RP3-509L4.3, MYLIP, CCDC170, TRIM49D1, RP11-680E19.1, SNRPN, RP11-350J20.9, GPR22, MDH1B, PPA2, XXBAC-B476C20.10, AC079753.4, SLC37A3, RP11-16L9.1, HMGN1P3, CALM1, RPS14P4, UCHL1, CYP2T3P, NECAB1,
TMEM35A, AMOT, PRAMEF1, AC027612.6, PCDHA1, RASGEF1C, AC243734.1, TYW1B, UBA52, ZNF582, CCDC28B, EEF1B2P7, DFFB, ATP6V1G1, ABHD8, RPL9P7, BTF3P4, RP11-644F5.17, ASPSCR1, STMN4, TREM2, AC008280.1, CTD-2528L19.3, RPL7P31, SLC5A12,
HTR3A, NRTN, CDV3P1, SRCIN1, GAPDHP68, EDF1, LENG1, AC023271.1, RTN3, TMEM150B, OTX2, AC254952.1, RP11-844G16.1, ZNF8-ERVK3-1, OR2B2, CYB5R2, IRF5P1, KIF3C, ARL8B, GON7, SRSF8, CTC-441N14.4, ELMOD1, TMEM255A, LRRC46,
ZNF30, RP11-467H10.1, RPS19BP1, WIF1, ZNF627, DMRT1, TFB1M, RUSC1, RGS11, RAB32, CCDC158, GTSF1, TMEM9B, RP5-966M1.6, CHRNB4, DHRS7B, IFNW1, ZBED3, CD40LG, DOC2B, VPS36, RP11-23F23.3, RPL18AP15, RP11-218F4.2, BMP6,
RP11-214O14.1, ELAVL4, RPL12P37, GLULP5, FAIM2, MPG, SRPX, NPAP1, PPIAP11, RPL21P13, RP11-651J20.1, MAD2L1BP, MFSD8, RP11-793H4.1, POLR3G, TYR, EVC2, ALKAL1, AC004985.12, RAB3C, AP4M1, STATH, C20orf96, WDCP, PF4
